# autosomal dominant disease

Organism: Rattus norvegicus
Source: Alliance of Genome Resources disease annotations
Further genes annotated only to more specific terms: 1813
Evidence codes: IEA electronic annotation

An autosomal genetic disease that is characterized by the presence of one disease-associated mutation of a gene which is sufficient to cause the disease.

Associated genes (3):
- Apoa1 (apolipoprotein A1): implicated via orthology, IEA based on APOA1 (Hsa)
- Fgfr3 (fibroblast growth factor receptor 3): implicated via orthology, IEA based on Fgfr3 (Mmu)
- Zfp462 (zinc finger protein 462): implicated via orthology, IEA based on ZNF462 (Hsa)

Identifier: DOID:0050736
Parent terms: is a autosomal genetic disease
Child terms with annotated genes: idiopathic pulmonary fibrosis (62); lacrimoauriculodentodigital syndrome 1 (2); Hailey-Hailey disease (6); multiple endocrine neoplasia type 2A (2); Andersen-Tawil syndrome (1); Frasier syndrome (1); pachyonychia congenita (6); campomelic dysplasia (1); Loeys-Dietz syndrome (8); Costello syndrome (4); Carney complex (2); monilethrix (4); maturity-onset diabetes of the young (18); Charcot-Marie-Tooth disease type 3 (4); congenital adrenal insufficiency (1); familial medullary thyroid carcinoma (2); Ullrich congenital muscular dystrophy (4); autosomal dominant nonsyndromic deafness (73); ADULT syndrome (1); acrokeratosis verruciformis (1); advanced sleep phase syndrome (8); hereditary systemic amyloidosis 2 (5); hereditary systemic amyloidosis 1 (1); Cowden syndrome 1 (1); Bart-Pumphrey syndrome (1); Beare-Stevenson cutis gyrata syndrome (1); Birk-Barel syndrome (1); Birt-Hogg-Dube syndrome (2); Blau syndrome (1); brachydactyly-syndactyly syndrome (1); branchiooculofacial syndrome (1); Brooke-Spiegler syndrome (2); polycystic liver disease (9); spastic ataxia 1 (1); paraganglioma (10); juvenile polyposis syndrome (14); proximal symphalangism (2); tarsal-carpal coalition syndrome (1); multiple cutaneous and mucosal venous malformations (1); multiple synostoses syndrome (4); familial encephalopathy with neuroserpin inclusion bodies (12); Muckle-Wells syndrome (2); Townes-Brocks syndrome (5); autosomal dominant hypophosphatemic rickets (1); visceral heterotaxy 2 (1); Charcot-Marie-Tooth disease axonal type 2JJ (1); myofibrillar myopathy 13 with rimmed vacuoles (1); congenital disorder of glycosylation type IIw (1); developmental and epileptic encephalopathy 112 (1); developmental and epileptic encephalopathy 114 (1); developmental and epileptic encephalopathy 120 (1); retinitis pigmentosa 102 (1); retinitis pigmentosa 103 (1); retinitis pigmentosa 105 (1); retinitis pigmentosa 106 (1); popliteal pterygium syndrome (3); autosomal dominant tubulointerstitial kidney disease (6); Timothy syndrome (4); amyotrophic lateral sclerosis type 1 (8); autosomal dominant intellectual developmental disorder (143)
